# PMC2494808__F3

Organism: Homo sapiens
Source: Harmonizome dataset PFOCR Pathway Figure Associations 2024
Set type: pathway
Association: protein-pathway associations extracted from figures in published literature
Measurement: association by literature curation

Graphical representation of connections between receptors and pathways implicated in NTS baroreflex modulation by pharmacological studies (Pathway Figure Optical Character Recognition, )

Genes (8):
ADM, BAD, CDC42, FRK, GRB2, MDM2, SRF, TSC2

Study: PMC2494808
Link: https://pfocr.wikipathways.org/figures/PMC2494808__F3.html
